GO term: positive regulation of striated muscle contraction
Species: Rattus norvegicus
Database: Gene Ontology annotations
Description: Any process that activates or increases the frequency, rate or extent of striated muscle contraction.
Identifier: GO:0045989
Synonyms: up regulation of striated muscle contraction; up-regulation of striated muscle contraction; upregulation of striated muscle contraction
Parent terms: is a regulation of striated muscle contraction; is a positive regulation of muscle contraction
Regulates: positively regulates striated muscle contraction
Child terms with annotated genes: positive regulation of skeletal muscle contraction by regulation of release of sequestered calcium ion (1); positive regulation of fast-twitch skeletal muscle fiber contraction (4); positive regulation of cardiac muscle contraction (10)
Aspect: biological process
Evidence codes: IMP mutant phenotype; ISO sequence orthology

Genes annotated directly (2):
- Atp1a1 (ATPase Na+/K+ transporting subunit alpha 1): acts upstream of or within, ISO
- Trpv4 (transient receptor potential cation channel, subfamily V, member 4): involved in, IMP PMID:32706268

Further genes annotated to more specific terms (15):
Mylk2, Ucn, Rgs2, Chga, Ace2, Adra1a, Gsto1, Atp2a1, Ccn2, Smtn, Actn3, Kcnq1, AABR07005775.1, Nppa, Hsp90aa1
